HOXA4 (homeobox A4)
Homo sapiens, ChEA3 tissue library, circulatory

Content: genes co-expressed with the factor in samples of this tissue

Co-expressed genes (300):
HOXD4, PXN, GIT1, HOXB4, GGA3, HOXA7, PRR14, ESAM, ATXN2L, HOXA1, HOXA9, PRR29, PCGF2, HOXB3, PRKD2, TAF1C, DMTN, GNAI2, COL18A1, CASKIN2, CDH24, SLC45A3, SEMA3F, CNOT3, RNF44,
MEX3A, SF3A2, GATA2, HOXB7, CPSF1, TTYH3, CMIP, NHSL3, NBEAL2, MBOAT7, ARHGEF15, MAP3K11, AC009336.19, DENND4B, LYL1, FBRSL1, SHANK3, ZMIZ2, BAG6, ZNF512B, ADGRG1, AC255361.1, MED24, DOCK6, DGKZ,
MTA1, LRCH4, C20orf96, REPIN1, SIPA1, TGFB1, HDAC10, ORAI1, JAG2, NOS3, MBD6, ARAP3, HDAC7, TCF3, HOXA6, CLDN15, MATCAP1, CCNJL, CCDC97, TBKBP1, ADAM15, PLAGL2, FIGNL2, DAB2IP, HSF1,
SELENON, PIDD1, KHSRP, XRCC1, MED15, ZNF358, TOP3B, NUP62, PPT2, SAMD10, HMGA1, C1orf226, HOXB6, REXO1, SLC29A1, PLXND1, CHKB-CPT1B, NUDT14, RAB11FIP3, ANKRD13B, TMEM79, TAMALIN, SSBP4, RNF208, PWWP2B,
PEAR1, HOXA11, EPHB2, NRGN, TRIM47, ZDHHC8, CHERP, PRKAR1B, ARHGAP23, PLXNB3, ENG, INTS15, HNRNPUL1, MEN1, RASIP1, EML3, CSK, LTB4R2, HOXA10, KMT2B, MARCKSL1, SYMPK, TMEM94, SETD1A, ABI3,
TEPSIN, SMARCA4, TRAF7, COASY, RANBP10, RAPGEF1, SIN3B, BBC3, SLC12A9, HOXA2, RNPEPL1, MOV10, GNB3, SOX7, TMEM109, REC8, DBNDD1, CIC, NECTIN1, ARHGAP17, PLCG1, MAP4K2, EFNA4, SHROOM2, FHOD1,
ADCY4, FAM43A, CARD10, RFX1, HPCAL1, PRMT2IP, ROBO4, ATP6AP1, FKBP1A, FAM171A1, LATS2, CIZ1, ACIN1, AKAP8L, NECTIN2, CCM2L, ICAM2, TSPAN11, ZNF524, CDH5, TSPAN14, STRN4, PTPN23, SH2B3, BCAR1,
ZNF598, HSPG2, GDPD3, ZNF628, RELA, BAHD1, PBX2, RHPN1, RGL2, MON1B, SHC2, HSPA12B, JUP, FBXL19, PLEKHG4, ZNF710, ROBO3, PATZ1, UBALD2, ADAMTS7, CLCN7, UBQLN4, FAM222B, NINL, RNF166,
CARM1, RP4-583P15.15, TMEM255B, GLYR1, KAT2A, SH3GL1, PRR12, DNAAF5, SH2D3C, THEM6, INPP5E, LIMD2, SLC4A11, FIZ1, TSC2, DCAF15, GIGYF1, NFATC1, ATN1, RAPGEFL1, SOX18, SLC25A35, MINK1, CRTC2, HHEX,
ABCA3, SH2B1, GPR162, PKN3, WDR24, SAFB2, SLC16A13, CDIP1, ANAPC2, SCX, CEL, CTXN1, GRK2, SNRNP70, SAP25, SGSH, UBN1, TAOK2, ARVCF, ZNF142, NKIRAS2, DNAJC4, SEMA6B, FAM171A2, DYRK1B,
SLC26A11, NHERF2, PRCC, NDOR1, MAPK12, FOXO6, ZFYVE19, CPLX1, PRRC2A, ZNF775, CCDC159, HOXB5, RGS19, ECE1, CCDC85B, HSD17B14, ATG9B, ERF, NRROS, DOK3, B3GNT8, APLN, WSCD1, TAFAZZIN, RGS12,
PELP1, FBXO10, AGAP3, ZNF205, SEMA6C, MVB12B, ZCCHC3, TBC1D10B, IGF2BP1, ENTREP3, INKA1, ATAT1, VSIG2, ATXN7L3, ZNF618, WBP2, APP, GRAMD1A, EGFL7, USP21, BST2, MIF4GD, TIE1, RP11-1166P10.1, TMEM39B
